SA node cell action potential (GO:0086015)
Mus musculus, miEAA, GO Annotations indirect mature

microRNAs (28):
- mmu-miR-9-5p
- mmu-miR-466i-5p
- mmu-miR-16-1-3p
- mmu-miR-15a-5p
- mmu-miR-3071-5p
- mmu-miR-672-3p
- mmu-miR-466l-5p
- mmu-miR-8118
- mmu-miR-7212-3p
- mmu-miR-669c-3p
- mmu-miR-425-5p
- mmu-miR-301b-3p
- mmu-miR-34b-5p
- mmu-miR-5119
- mmu-miR-466f-3p
- mmu-miR-467f
- mmu-miR-216a-5p
- mmu-miR-26a-5p
- mmu-miR-541-5p
- mmu-miR-17-5p
- mmu-miR-149-5p
- mmu-miR-466k
- mmu-miR-466d-5p
- mmu-miR-466q
- mmu-miR-324-3p
- mmu-miR-144-3p
- mmu-miR-223-3p
- mmu-miR-503-3p
